adult midgut large flat cell
Drosophila melanogaster, Alliance of Genome Resources curated wild-type expression

Large flat cell of the adult midgut region R3c. It is located posteriorly to the copper cell region.

Identifier: FBbt:00110912
Synonyms: adult LFC
Parent terms: is a enterocyte of middle adult midgut epithelium; is a midgut large flat cell; part of adult midgut region R3c

Genes expressed here (1):
- Bsg (Basigin): (adult stage, in situ reporter) PMID:21984734
